# polyamine metabolic pathway

Organism: Homo sapiens
Source: Rat Genome Database Pathway Ontology annotations
Evidence codes: ISO sequence orthology; TAS traceable author statement

Polyamines play important roles in cell growth, proliferation and survival. They can be derived from diet as well as via cellular- and intestinal flora-mediated biosynthesis.

Genes annotated directly (11):
- AMD1 (adenosylmethionine decarboxylase 1): TAS PMID:13678416
- AZIN1 (antizyme inhibitor 1): TAS PMID:21849468
- OAZ1 (ornithine decarboxylase antizyme 1): TAS PMID:21849468
- OAZ2 (ornithine decarboxylase antizyme 2): TAS PMID:21849468
- OAZ3 (ornithine decarboxylase antizyme 3): TAS PMID:21849468
- ODC1 (ornithine decarboxylase 1): TAS PMID:13678416
- PAOX (polyamine oxidase): TAS PMID:13678416; ISO PMID:15541750
- SAT1 (spermidine/spermine N1-acetyltransferase 1): ISO PMID:15541750
- SMOX (spermine oxidase): TAS PMID:13678416; ISO PMID:15541750
- SMS (spermine synthase): TAS PMID:13678416
- SRM (spermidine synthase): TAS PMID:13678416

Further genes annotated to more specific terms (2):
- MAT2A (methionine adenosyltransferase 2A)
- MAT2B (methionine adenosyltransferase 2 non-catalytic beta subunit)

Identifier: PW:0000214
Parent terms: is a biogenic amines and polyamines metabolic pathway; part of S-adenosylmethionine homeostasis pathway
Child terms with annotated genes: spermine metabolic pathway (7); putrescine metabolic pathway (2); spermidine metabolic pathway (7)
